Organism: Homo sapiens
Source: ChEA3, ARCHS4 co-expression library
Content: the 300 genes whose expression follows the factor's most closely across public RNA-seq samples

Co-expressed genes (300):
L1TD1, TERF1, POLR3G, USP44, SLC16A1, LARP7, CRIPTO, VRTN, TRIM71, SINHCAF, JARID2, NPM1, ZFP42, FZD7, CNMD, DNMT3B, SEPHS1, LIN28A, HELLS, NR6A1, PHC1, JADE1, PRPF40A, POU5F1B, SSB,
ANKRD18CP, HHLA1, MSH2, SEMA6A, ZIC2, SLC7A3, ZIC5, CECR2, SALL4, G3BP1, SET, DPPA4, C13orf42, NLGN4X, RBPMS2, CYP2S1, VASH2, ABHD12B, QSER1, HMGB3, H2AZ1, APELA, UGP2, KNOP1, DLGAP5,
CD24, PSIP1, ENAH, XRCC5, RAN, PAICS, HSPE1, SNRPF, IGF2BP1, CDC25A, NANOG, IGF2BP3, HDAC2, BEND3, MAD2L1, BCAT1, RPL39L, RRAS2, SALL2, CXADR, SNRPD1, SKIL, KIF20B, SMARCC1, HESX1,
PAWR, HMGB1, MIS18A, NASP, PRDM14, IDH1, CSE1L, LDHB, FKBP3, CKS2, CHEK1, HSPD1, ROR1, LIN28B, SUMO2, EIF1AX, NLN, CDCA2, SERBP1, SSBP1, PTMA, TMEM97, ERVMER34-1, LRRN1, AK4,
AKIRIN1, ACVR2B, SMC3, ZSCAN10, GULP1, GPR176, PPAT, SKA3, ADAMTS19, MORF4L1, SPDL1, SUMO1, SLIRP, EEF1E1, IPO5, MAPK6, TRA2B, U2SURP, SNRPG, MSH6, WDHD1, GINS1, TCF7L1, SNRPE, HMMR,
G2E3, BUB1B, AASS, XRN2, ESF1, TFAM, CRIPTO3, ZNF770, DDX21, MTF2, CCNB1, USP9X, PSMA2, MGST1, PSMA4, ATP11C, NAE1, DCP2, HNRNPA1, PODXL, GPC4, RAD51AP1, ZNF121, SNRPB2, EPHA1,
CKS1B, ZWILCH, NAA15, BUB1, AMD1, TTK, PFDN4, CEBPZ, TLE5, ZIC3, CHML, DESI2, OTX2, DDX18, DNA2, DCAF13, RRP15, WWC2, ESRP1, NAP1L1, HNRNPA2B1, TRMT10C, GJC1, KLHDC7A, TMEM167A,
ERCC6L, TENT5B, SRP9, ZNF738, CCT2, SYNCRIP, GTF3C4, HSP90AB1, RBM27, SRSF10, ZBTB39, PSAT1, TARS1, CBX1, SUPT16H, ANOS1, NUDT21, LYPLA1, PCNA, BAG4, KLHL23, MEX3C, GMNN, XPO1, LSM5,
RIF1, CNIH4, SRSF3, FBXO5, RFC3, NUCB1, PARPBP, DBF4, CDC123, TET1, DTL, HAUS6, ADNP2, CCT8, NUFIP2, VRK1, EXTL2, BNIP3P17, CCNG1, PFKL, EIF4E, KDM5B, TIMCC, MRPL42, LSM12,
CDC6, NCALD, METAP2, ACADVL, USO1, ILF2, ECT2, POU2F1, TCEAL8, RPF2, DEPDC1, CTBP2, DHX33, CENPU, GEMIN5, DSCC1, NUDCD1, YTHDF2, SFPQ, TMPO, SLC38A1, CCT6A, PSMA3, CLDN6, ARL5B,
CDC7, CCT4, AURKA, RCC2, PRKCI, SFRP1, FLVCR1, LSM3, HLA-DPB2, BRIX1, LOC102724560, FOXD3, SMC2, SNRPN, ADH5, G3BP2, NDC1, WDR75, NUCKS1, LAPTM4B, EIF3A, PAK1IP1, SEM1, ZNF732, CHAF1A,
NCAPG, NOC3L, GNB2, CDK7, MLLT6, ABRACL, PPP1CC, EIF5B, DNM2, NFE2L3, DPP7, SDF4, NUP35, MRPL50, ARID3B, BCCIP, DPY30, ELOVL6, CENPE, SARNP, TXNDC17, BCLAF1, SASS6, HPF1, PAIP1

Transcription factor: ZNF281 (zinc finger protein 281)
